# Biotin lipoyl

Organism: Homo sapiens
Source: Enrichr library Pfam Domains 2019
Set type: genes whose proteins contain a domain or belong to a family
Resource: https://pfam.xfam.org/

Genes (9):
PC, PCCA, ACACA, DBT, ACACB, DLST, DLAT, PDHX, MCCC1
